Organism: Homo sapiens
Source: ChEA3 tissue library, cervix
Content: genes co-expressed with the factor in samples of this tissue

Co-expressed genes (300):
RP11-58E21.1, ZNF677, KCNG4, RP11-648O15.1, RP11-229P13.2, SLC60A1, RSPH3, CTB-134H23.3, TCF23, NIBAN3, PANO1, NWD1, CCL16, GUSBP5, ZSWIM7, PPM1K, ZNF829, MTND1P10, DMC1, OTUD6A, XXBAC-BCX105G6.12, MTFMT, TLR7, RP3-499B10.3, ABHD1,
PCDHA9, ZNF439, ZNF726, COL9A1, TAF8, ZNF826P, AS3MT, RP11-2I17.1, AC111200.2, RPLP0P2, CPAMD8, RP11-483K5.2, TMEM106A, RP11-302B13.1, CCDC24, PDCD6IPP2, KCNA7, TRAPPC4, ZC3H12D, CFAP107, CA5A, SULT2A1, C6orf141, TMEM266, NOS2P3,
RP11-74M13.4, ZNF99, PDE1B, ZNF554, FREM2, KCNJ6, ZNF20, SNX29P2, AC145141.1, POLN, IFT22, PTPN2, SLC36A2, TSLIG3C, ST18, ZIM3, FAM221A, CYP2B6, ZNF321P, DAND5, ZNF257, ZBTB8B, GABRB3, PMCHL2, DLEC1,
AP006285.1, AP006285.2, USP9Y, MDS2, AC009967.3, AMD1P4, LY6G5C, CFAP97D1, RP11-586D19.1, RAB36, CEP112, ZNF432, ACP3, SSTR2, ZNF843, CELP, TBC1D27P, DYNC2LI1, IPO5P1, CCDC27, PCDHGA8, ATP6V0D2, GSTT4, BCORP1, ZNF101,
OPA3, ATP1A4, SLC11A1, WDR17, CNTNAP2, RP4-673D20.3, AC104306.1, KIAA1210, OLA1P2, SEPTIN14, MITD1, PABIR3, DZANK1, ZNF461, SLC19A3, FHIT, PADI4, SLC30A8, HERC2P8, RP11-231P20.6, AL354828.2, SLC24A4, HERC2P5, SLC52A1, CTB-50L17.14,
TRIM69, FBXO40, SPN, LRRC37A5P, NSG1, CD209, VSIG1, SLC14A1, DHODH, ZNF114, CCDC150, E2F3P2, SLFN12L, COX18, CLEC3A, ZNF875, MPIG6B, CRCP, RP11-383G6.4, ZNF487, GABPB2, DEPDC4, PKNOX1, TIPE3, LYPD5,
EIF1AY, CCDC30, HMGB1P1, SYT5, RPS11P6, BHMT, CIART, NLGN4Y, GDF5-AS1, ZNHIT1, GP2, C2, SRP72P2, DDX50P1, LRRC57, RP4-701O16.5, PCDH11X, GTF2IRD2, WDR93, LRMDA, FTLP10, NPAP1P2, DMGDH, TNFSF14, SPACA9,
AC004953.1, SEC14L6, TBXA2R, ZNF250, ZDHHC8BP, ZNF90P3, BCAS4, ITIH5, SNX22, CFAP299, NOTO, DOCK8-AS1, AC027612.3, RP11-333E13.4, AC000089.3, MBD5, ZNF567, RPL26P19, KNG1, RP11-1016B18.1, EXD1, SKA2P1, POTEE, COL28A1, CLN8,
RP11-34P1.1, RP11-153M7.3, RP13-198D9.4, ASPA, INSL3, C8orf34, BCAS1, AIRIM, NBEAP1, RP5-1000K24.2, RP11-457M11.6, TMEM213, SUN3, PSTPIP1, GFRAL, XKR9, DEMA1, C12orf43, PTPN7, GCC2, HYLS1, MYL10, ZNF70, PPP1R14BP2, CLCN3P1,
STARD10, BCDIN3D, MYO18A, PPM1D, AC098614.2, MAGEB10, RNF223, DCUN1D3, AGXT, PLEKHM1P1, DDX25, LYRM4, TTLL10, EPHA10, PDE4C, LAMB4, PRSS40A, INSYN1, INIP, ABCC13, ZNF264, CTC-559E9.6, RCSD1, MYOG, ILKAP,
SENP2, CALCOCO2, WNT9B, AC092933.4, UGT2A1, ZFP2, SAR1B, USHBP1, AC007040.11, AK7, PLA2G4C, OR7E21P, SNX18P14, SNX18P12, CDC5L, ZIC4, MYH4, CH17-125A10.1, AC126365.1, RAC1P4, TMEM130, FAM197Y2, AC068044.1, ZNF674, HTN1,
MYH13, KRT18P51, KRTAP5-4, MCHR2, IGHVII-30-43, RBMXP2, RP1-140J1.4, PNLIPP1, SPTSSB, KRT8P24, HNRNPABP1, GRAMD4P3, CCDC60, RP11-417N10.5, SLC67A2, GAPDHP72, ATP12A, EXOSC1, CYCSP35, RP11-262D11.2, RUBCN, PRND, SENP7, MR1, PPIAP13

Transcription factor: ZNF716 (zinc finger protein 716)
